Organism: Mus musculus
Source: MSigDB 2026.2.Mm, GO biological process

Members (7):
Agr2 Dnajc10 Dnajc3 Ero1a Ero1b Erp29 P4hb

Gene list: GOBP_PROTEIN_FOLDING_IN_ENDOPLASMIC_RETICULUM
protein folding in endoplasmic reticulum
Exact source: GO:0034975
